Organism: Homo sapiens
Source: Harmonizome dataset PFOCR Pathway Figure Associations 2023
Set type: pathway

Genes (7):
ADRA1A, EGFR, JAK1, REST, RGS3, STAT2, TGFA

Gene list: PMC2775805__F6
Molecular pathway analysis of genes regulated in the NAc by the HDAC inhibitor MS-275 after chronic social defeat stress (Pathway Figure Optical Character Recognition, )
Study: PMC2775805
Link: https://pfocr.wikipathways.org/figures/PMC2775805__F6.html
